# Macrophage, Peritoneal fluid

Organism: Homo sapiens
Source: CellMarker 2.0
Tissue: Peritoneal fluid
Condition: normal

Marker genes (7):
- ITGAM (integrin subunit alpha M): experiment (PMID 31907005)
- FCGR3A (Fc gamma receptor IIIa): reported as CD16; experiment (PMID 31907005)
- CD14 (CD14 molecule): experiment (PMID 31907005)
- CD68 (CD68 molecule): experiment (PMID 31907005)
- FCGR1A (Fc gamma receptor Ia): reported as CD64; experiment (PMID 31907005)
- ITGAX (integrin subunit alpha X): reported as CD11C; experiment (PMID 31907005)
- HLADR: experiment (PMID 31907005)

Cell Ontology: CL:0000235
Papers: Mass cytometry analysis reveals a distinct immune environment in peritoneal fluid in endometriosis: a characterisation study. BMC medicine 2020 (PMID 31907005)
